KIAA0408 (Homo sapiens): relations recorded in curated interaction databases

KIAA0408 interacts with ABI1 (IntAct/BioGRID) [PMID 23414517]; ABI3 (IntAct/BioGRID/HPRD) [PMID 16189514, 32296183]; AP2B1 (IntAct/BioGRID/HPRD) [PMID 16189514]; BEGAIN (IntAct/BioGRID/HPRD) [PMID 16189514]; CARD9 (IntAct/BioGRID/HPRD) [PMID 16189514, 31515488]; CBY2 (IntAct/BioGRID) [PMID 32296183]; CCDC57 (IntAct/BioGRID) [PMID 32296183]; CCDC85B (IntAct/BioGRID/HPRD) [PMID 16189514]; CD247 (IntAct) [PMID 24502978]; CEP72 (IntAct/BioGRID/HPRD) [PMID 16189514]; CMSS1 (BioGRID) [PMID 33961781]; DCTN1 (IntAct/BioGRID) [PMID 21900206]; DDX49 (BioGRID) [PMID 33961781]; DTNBP1 (IntAct/BioGRID) [PMID 17043677]; FOCAD (BioGRID) [PMID 33961781]; FRS3 (IntAct/BioGRID) [PMID 32296183]; GFAP (IntAct/BioGRID/HPRD) [PMID 16189514, 31515488, 32814053]; GRB2 (IntAct/BioGRID) [PMID 32296183]; HOOK2 (IntAct/BioGRID/HPRD) [PMID 16189514]; HSF2BP (IntAct/BioGRID) [PMID 32296183]; HSPB1 (IntAct) [PMID 32814053]; HTT (IntAct) [PMID 32814053]; JPH3 (IntAct) [PMID 32814053]; KDM1A (IntAct/BioGRID) [PMID 23455924]; KIF1B (IntAct) [PMID 32814053].
KIAA0408 interacts with KLF11 (IntAct) [PMID 32814053]; KRT15 (IntAct/BioGRID/HPRD) [PMID 16189514]; LPP (BioGRID) [PMID 33961781]; MAGEA11 (IntAct/BioGRID/HPRD) [PMID 16189514]; MAP1A (BioGRID) [PMID 33961781]; MDFI (IntAct/BioGRID/HPRD) [PMID 16189514]; MYO15B (BioGRID) [PMID 32296183]; NCK2 (IntAct/BioGRID) [PMID 32296183]; NDOR1 (IntAct/BioGRID) [PMID 32296183]; NDUFS1 (IntAct) [PMID 32814053]; NEFL (IntAct) [PMID 32814053]; NOL6 (BioGRID) [PMID 33961781]; NR3C1 (IntAct) [PMID 20195357]; NUP58 (IntAct) [PMID 32814053]; PACSIN2 (BioGRID) [PMID 33961781]; PARN (BioGRID) [PMID 33961781]; PECAM1 (IntAct) [PMID 32814053]; PEX5 (BioGRID) [PMID 33961781]; PFDN1 (IntAct/BioGRID) [PMID 21900206]; PHF1 (IntAct/BioGRID) [PMID 32296183]; PHKG2 (BioGRID) [PMID 33961781]; PIK3R3 (IntAct/BioGRID) [PMID 32296183]; POLR3C (IntAct/BioGRID) [PMID 32296183]; PRMT6 (IntAct/BioGRID) [PMID 23455924]; PRPH (IntAct) [PMID 32814053].
KIAA0408 interacts with PRPS1 (IntAct) [PMID 32814053]; RBM6 (BioGRID) [PMID 33961781]; RBMXL1 (BioGRID) [PMID 33961781]; RUNX1T1 (IntAct/BioGRID) [PMID 32296183]; SETD2 (BioGRID) [PMID 33961781]; SFN (IntAct/BioGRID/HPRD) [PMID 16189514]; SORBS3 (IntAct/BioGRID/HPRD) [PMID 16189514, 25416956]; SUPT6H (BioGRID) [PMID 33961781]; TEX11 (IntAct/BioGRID/HPRD) [PMID 16189514]; TLE1 (IntAct/BioGRID) [PMID 21900206]; TRAF2 (IntAct/BioGRID/HPRD) [PMID 16189514]; TRIM37 (IntAct/BioGRID/HPRD) [PMID 16189514]; TRIM55 (IntAct/BioGRID) [PMID 31391242]; TRIM63 (IntAct/BioGRID) [PMID 31391242]; UBASH3A (IntAct/BioGRID) [PMID 32296183]; USP9Y (BioGRID) [PMID 33961781]; UTP11 (BioGRID) [PMID 33961781]; VIM (IntAct/BioGRID/HPRD) [PMID 16189514, 32814053]; WFS1 (IntAct) [PMID 32814053]; XRCC6 (IntAct/BioGRID) [PMID 21900206]; YWHAG (IntAct/BioGRID/HPRD) [PMID 16189514]; ZDHHC17 (IntAct/BioGRID) [PMID 24705354].